# triose-phosphate isomerase activity

Organism: Candida tropicalis MYA-3404
Source: Gene Ontology annotations
Aspect: molecular function
Evidence codes: IEA electronic annotation

Catalysis of the reaction: D-glyceraldehyde 3-phosphate = dihydroxyacetone phosphate.

Genes annotated directly (1):
- TPI1 (triose-phosphate isomerase): enables, IEA

Identifier: GO:0004807
Parent terms: is a intramolecular oxidoreductase activity, interconverting aldoses and ketoses
